CDC14 (phosphoprotein phosphatase CDC14)
Saccharomyces cerevisiae, TFLink, small-scale evidence

Targets (4):
- POT1 (acetyl-CoA C-acyltransferase): quantitative reverse transcription pcr [Yeastract]; PMID 23088601, 24170807
- CTA1 (catalase A): quantitative reverse transcription pcr [Yeastract]; PMID 23088601, 24170807
- PTK1 (putative serine/threonine protein kinase PTK1): quantitative reverse transcription pcr [Yeastract]; PMID 23088601, 24170807
- POX1 (acyl-CoA oxidase): quantitative reverse transcription pcr [Yeastract]; PMID 23088601, 24170807
